Organism: Homo sapiens
Source: Enrichr library Jensen DISEASES
Set type: genes associated with a disease
Resource: http://diseases.jensenlab.org/

Genes (14):
- LDB2 (LIM domain binding 2)
- COL5A1 (collagen type V alpha 1 chain)
- RSPO4 (R-spondin 4)
- NPHS2 (NPHS2 stomatin family member, podocin)
- COL4A4 (collagen type IV alpha 4 chain)
- COL4A3 (collagen type IV alpha 3 chain)
- LDB1 (LIM domain binding 1)
- AK1 (adenylate kinase 1)
- LAMB2 (laminin subunit beta 2)
- LMX1B (LIM homeobox transcription factor 1 beta)
- ARL4C (ARF like GTPase 4C)
- WNT7A (Wnt family member 7A)
- CD2AP (CD2 associated protein)
- LNPK (lunapark, ER junction formation factor)

Gene set: nail-patella syndrome
